Phenotype: abnormal thymus morphology
Species: Rattus norvegicus
Database: Rat Genome Database, Mammalian Phenotype annotations
Description: any structural anomaly of the primary lymphoid organ that is required for maturation of T cells and secretion of thymosins, hormones that stimulate the development of antibodies; the thymus also stimulates the production of certain pituitary gland hormones that promote growth and sexual maturation
Identifier: MP:0000703
Synonyms: abnormal thymic morphology; abnormal thymus structure
Parent terms: is a abnormal hematopoietic system morphology/development; is a abnormal immune system organ morphology; is a abnormal endocrine gland morphology
Child terms with annotated genes: athymia (1); decreased thymocyte number (3); abnormal thymus size (10)

Genes whose perturbation gives this phenotype (1):
- Aire (autoimmune regulator): PMID:29959280

Further genes annotated to more specific terms (11):
Cdkn1b Cyp11b2 Ednrb Foxn1 Il2rg Pmch Pon1 Prkdc Rag1 Rag2 Tmem67
